ZNF302 (zinc finger protein 302)
Homo sapiens, ChEA3 tissue library, circulatory

Content: genes co-expressed with the factor in samples of this tissue

Co-expressed genes (300):
FGF23, KCNJ3, KCNJ2, PLEKHA3, NEUROD1, SLITRK5, GPM6A, RP11-217O12.1, PRRG3, MLLT3, RPS6KA6, NEDD4L, CNNM2, PAX5, CADM1, HS3ST1, IRF2BPL, WIPF3, CACNA1A, NCALD, BMPR1B, RAB12, KCNJ15, SHOX, B3GAT2,
RRN3P3, LIPH, CSF2RA, TNFSF13B, DNMT3A, RP11-38O23.4, MACC1, ZNF121, BCL2L15, DNAAF1, CTRC, ATAD3C, SCIN, GPR35, RHBG, APOBEC3D, RASGEF1B, RBM22P2, CXCL14, CTD-2521M24.4, PHACTR1, RP11-791G16.2, PTAFR, FRMPD1, RP11-570L14.1,
DCP1A, PEAK3, SALL4, FOXP1, SINHCAFP3, PAQR8, CDH7, MARVELD2, RP11-382D8.5, BTN3A2, RASSF6, MOGAT3, RP5-994D16.11, PAQR7, PTMAP5, GSDMA, HMGB1P39, TMEM105, AC016712.1, MTND2P12, CPB1, RASGRP4, BACH2, CMB9-22P13.1, KLLN,
GDPGP1, IZUMO2, GABRG3, FAM186A, CELF4, LINC03042, BPNT1, TMSB4XP4, RP11-339B9.1, IAPP, AC008686.1, ABHD1, MYO15A, MARVELD3, RP11-358L22.2, ZNF578, CNR2, ACSL6, EFNA5, GBP1P1, C2orf68, RP4-701O16.5, CA14, RP11-515E23.1, CFAP251,
SYT14, TMEM266, PCDHA9, ZNF835, AC019109.1, SOX11, FAM161B, SLC15A1, RPL12P38, KLRK1, VRK3, DDX25, SLC36A2, GCNT3, YY1, AC012454.4, SCYL3, SLC26A4, ZNG1E, MTCO1P25, AL354828.1, SLC5A5, MIR9-1HG, RP11-58E21.1, IGHVII-20-3,
TAT, NEK5, AC110926.4, ZNF396, LCMT2, ADD2, BCL11A, CDHR4, ZNG1C, RP11-586D19.1, TBC1D7, NEUROD2, ANKRD62, SVOP, MOBP, RNF157, RP11-617J18.1, UBE2L5, NPM1P40, ATP1A4, TRIM13, FAM153CP, RPL21P135, ZNF713, RSPH10B2,
SRRM1, ARK2C, CAPN12, RIC3, AZU1, RP11-111F16.2, CHST12, CTB-159G17.3, ZBTB8A, CA6, RP11-179A10.2, SRARP, MS4A10, CD3G, CHIAP2, SUMO4, MARCKSL1P2, ADNP, RP11-468E2.4, PLD5, WDR17, FCRL2, CYP3A43, SLC4A1, ZNF766,
BCL2L14, LIN52, LILRA2, ZNF268, WDR97, KCNH6, LYPD5, RP11-503N18.5, DBP, VDAC1P8, ZNF738, CYP1A2, ANKRD45, CCNB3P1, AP1M1, VWA5B1, CTC-479C5.12, OLA1P2, GRAMD2A, AL354828.2, HMGN1P14, FLVCR1, KCNJ14, MDS2, MYL10,
CTC-543D15.1, ETFBKMT, RSPH10B, RP11-209M4.1, TMEM191C, SLC25A45, RGS16, SMIM31, ZNF414, FOXD2, SSTR2, FTH1P20, PPP3CA, AC005154.7, CRIPT, GMFB, RP11-34P1.1, STAC2, SKIDA1, RP11-15G8.1, LILRA5, IZUMO1, PCDHGA10, ZNF385C, RP11-451G4.2,
GNG4, RIMS2, SLITRK1, B3GALT1, RO60, EML6, GPR37L1, CHST5, ELAVL3, MIXL1, MAST1, AC010287.1, RHOXF2B, FAM124A, CTSW, ACVR2B, CDH12, HERPUD2, UNGP1, TINCR, TMEM68, ZNF280B, CFAP107, PAN3, DNASE1L3,
THRB, MINAR2, MSR1, KCNG4, MEFV, CICP27, POU2F3, YWHAQP5, PTCHD1, DCD, FUT2BP, CNDP1, RP11-24B13.2, FKBP9P1, NOG, RP11-484L7.1, KCNT1, FBXO48, TRIM72, EIF5AP2, RIC8B, ZNF688, NLRP12, PRAM1, RHD,
EXPH5, UPB1, C10orf67, ZNF843, SFT2D3, PDZD7, KLHL34, RP11-804M7.1, SULT1A1, ADGRD2, KLK11, HVCN1, EMC3-AS1, RP13-93L13.2, KB-1980E6.2, RNF222, EIF3EP2, CYP3A5, ZNF556, AICDA, BMP3, RP11-231P20.2, IQCN, ANKS1B, IL5RA
